Organism: Rattus norvegicus
Source: Gene Ontology annotations
Aspect: biological process
Evidence codes: IDA direct assay; IEA electronic annotation; IEP expression pattern; IMP mutant phenotype; ISO sequence orthology; ISS sequence or structural similarity

Genes annotated directly (13):
- Top2b (DNA topoisomerase II beta): involved in, IDA PMID:25034690
- P2ry12 (purinergic receptor P2Y12): involved in, IMP PMID:20091784; ISS; ISO
- Ryr1 (ryanodine receptor 1): involved in, IDA PMID:11316255
- P2rx3 (purinergic receptor P2X 3): involved in, IDA PMID:7566119; ISO
- Taf1 (TATA-box binding protein associated factor 1): involved in, ISO
- Ptgs2 (prostaglandin-endoperoxide synthase 2): involved in, IEP PMID:21678415
- Trpv1 (transient receptor potential cation channel, subfamily V, member 1): involved in, IDA PMID:17582331
- Trpm4 (transient receptor potential cation channel, subfamily M, member 4): involved in, ISO
- P2rx4 (purinergic receptor P2X 4): involved in, IDA PMID:8551329; ISS; IEA; ISO
- Sod1 (superoxide dismutase 1): involved in, IEP PMID:22572742
- Serpine1 (serpin family E member 1): involved in, IEP PMID:10712415
- Cib2 (calcium and integrin binding family member 2): involved in, ISS; ISO
- Ccl2 (C-C motif chemokine ligand 2): involved in, IEP PMID:19125410

Genes annotated directly: acts upstream of or within, ISO (4):
- Abcc9 (ATP binding cassette subfamily C member 9)
- Hsp90b1 (heat shock protein 90 beta family member 1)
- Pdxp (pyridoxal phosphatase)
- Ssh1 (slingshot protein phosphatase 1)

GO term: cellular response to ATP
Any process that results in a change in state or activity of a cell (in terms of movement, secretion, enzyme production, gene expression, etc.) as a result of an ATP (adenosine 5'-triphosphate) stimulus.
Identifier: GO:0071318
Synonyms: cellular response to adenosine 5'-triphosphate; cellular response to adenosine triphosphate
Parent terms: is a response to ATP; is a cellular response to nitrogen compound; is a cellular response to oxygen-containing compound
